Organism: Mus musculus
Source: Mouse Genome Informatics, Mammalian Phenotype annotations of single-gene genotypes

Genes whose perturbation gives this phenotype (3):
- Ece1 (endothelin converting enzyme 1): Ece1<tm1Reh>/Ece1<tm1Reh> PMID:9449665
- Ednra (endothelin receptor type A): Ednra<tm1Ywa>/Ednra<tm1Ywa> PMID:9449664
- Foxi3 (forkhead box I3): Foxi3<tm1.2Akg>/Foxi3<tm1.2Akg> PMID:24650709; Foxi3<em1Ybz>/Foxi3<em1Ybz> PMID:37041148

Phenotype: absent malleus
absence of the largest of the three auditory ossicles, which resembles a club or hammer
Identifier: MP:0004319
Parent terms: is a abnormal malleus morphology; is a decreased middle ear ossicle number
